Gene list: GOBP_NUCLEOTIDE_EXCISION_REPAIR_DNA_GAP_FILLING
Species: Homo sapiens
Database: MSigDB 2026.2.Hs, GO biological process
Description: nucleotide-excision repair, DNA gap filling
Exact source: GO:0006297

Members (5):
LIG4, POLD1, POLD3, POLE, POLK
